Cell type: Airway basal cell, Trachea
Species: Homo sapiens
Database: CellMarker 2.0
Papers: NRG1 is a critical regulator of differentiation in TP63-driven squamous cell carcinoma. eLife 2019 (PMID 31144617)
Tissue: Trachea
Condition: normal

Marker genes (1):
- NRG1 (neuregulin 1): experiment (PMID 31144617)
